DACTINOMYCIN
Homo sapiens, Probes & Drugs

Targets (23):
- PTGS1 (prostaglandin-endoperoxide synthase 1): biochemical pActivity 4.8
- RPN1 (ribophorin I): biochemical pActivity 7.39
- RECQL (RecQ like helicase): biochemical pActivity 5.45
- HTT (huntingtin): biochemical pActivity 7.5
- FBXO3 (F-box protein 3): biochemical pActivity 5.15
- TOP2A (DNA topoisomerase II alpha): inhibitor
- KMT2A (lysine methyltransferase 2A): biochemical pActivity 4.4
- ALOX15 (arachidonate 15-lipoxygenase): biochemical pActivity 4.9
- ALDH1A1 (aldehyde dehydrogenase 1 family member A1): biochemical pActivity 4.6
- MAPT (microtubule associated protein tau): biochemical pActivity 4.6
- HSD17B10 (hydroxysteroid 17-beta dehydrogenase 10): biochemical pActivity 4.4
- TOP2B (DNA topoisomerase II beta): inhibitor
- BLM (BLM RecQ like helicase): biochemical pActivity 4.94
- GRB2 (growth factor receptor bound protein 2): biochemical pActivity 5.3; cellular pActivity 5.3
- HIF1A (hypoxia inducible factor 1 subunit alpha): biochemical pActivity 6.6
- DDR2 (discoidin domain receptor tyrosine kinase 2): cellular pActivity 5.05
- NGLY1 (N-glycanase 1): biochemical pActivity 4.05
- TOP1 (DNA topoisomerase I): inhibitor
- CASP1 (caspase 1): biochemical pActivity 4.5
- CYP3A4 (cytochrome P450 family 3 subfamily A member 4): biochemical pActivity 4.7
- RORC (RAR related orphan receptor C): biochemical pActivity 7.28
- ABCB11 (ATP binding cassette subfamily B member 11): biochemical pActivity 4.47
- CASP7 (caspase 7): biochemical pActivity 4.5
